Organism: Homo sapiens
Source: CellMarker 2.0
Tissue: Adrenal gland
Condition: Neuroblastoma

Marker genes (5):
- CD69 (CD69 molecule): experiment (PMID 34493726)
- IL32 (interleukin 32): experiment (PMID 34493726)
- TRAC (T cell receptor alpha constant): experiment (PMID 34493726)
- TRBC1 (T cell receptor beta constant 1): experiment (PMID 34493726)
- TRBC2 (T cell receptor beta constant 2): experiment (PMID 34493726)

Cell type: T cell, Adrenal gland, Neuroblastoma
Cell Ontology: CL:0000084
Papers: Single-nuclei transcriptomes from human adrenal gland reveal distinct cellular identities of low and high-risk neuroblastoma tumors. Nature communications 2021 (PMID 34493726)
